spermatogenic failure 68
Rattus norvegicus, Rat Genome Database disease ontology annotations

A spermatogenic failure characterized by partial globozoospermia that has material basis in homozygous mutation in the C2CD6 gene on chromosome 2q33.1.

Identifier: DOID:0070567
Synonyms: SPGF68
Parent terms: is a autosomal recessive disease; is a spermatogenic failure
Evidence codes: ISO sequence orthology

Genes annotated directly (1):
- Catspert (catsper channel auxiliary subunit tau): ISO from OMIM; ISO from ClinVar PMID:25741868
